# RPR-118723

Organism: Homo sapiens
Source: Probes & Drugs

Targets (11):
- GRIA1 (glutamate ionotropic receptor AMPA type subunit 1): biochemical pActivity 5.68
- GRIA2 (glutamate ionotropic receptor AMPA type subunit 2): biochemical pActivity 5.68
- GRIA3 (glutamate ionotropic receptor AMPA type subunit 3): biochemical pActivity 5.68
- GRIA4 (glutamate ionotropic receptor AMPA type subunit 4): biochemical pActivity 5.68
- GRIN1 (glutamate ionotropic receptor NMDA type subunit 1): biochemical pActivity 7.55
- GRIN2A (glutamate ionotropic receptor NMDA type subunit 2A): biochemical pActivity 7.55
- GRIN2B (glutamate ionotropic receptor NMDA type subunit 2B): biochemical pActivity 7.55
- GRIN2C (glutamate ionotropic receptor NMDA type subunit 2C): biochemical pActivity 7.55
- GRIN2D (glutamate ionotropic receptor NMDA type subunit 2D): biochemical pActivity 7.55
- GRIN3A (glutamate ionotropic receptor NMDA type subunit 3A): biochemical pActivity 7.55
- GRIN3B (glutamate ionotropic receptor NMDA type subunit 3B): biochemical pActivity 7.55
